Gene list: phagocytic vesicle
Species: Homo sapiens
Database: Harmonizome dataset GO Cellular Component Annotations 2023
Description: A membrane-bounded intracellular vesicle that arises from the ingestion of particulate material by phagocytosis. (Gene Ontology, GO_0045335)
Link: http://amigo.geneontology.org/amigo/term/GO:0045335
Set type: cellular component
Association: gene-cellular component associations from curated gene annotations
Measurement: association by literature curation

Genes (101):
STX12, RAB14, RAB7B, RAC2, ANXA3, CYBA, ATP6V0D1, ATP6V0A1, HLA-E, PIP4P2, APPL1, RAB8B, CORO1A, ATP6V0A4, PIK3R4, PIP4P1, ITGB5, LTF, MPEG1, ATP7A, HLA-A, ATP6V0E2, CYBB, ATP6V0C, NCF2,
STX4, GNLY, PDIA3, CD36, RAB5A, RAB32, RAB38, RAB11B, RAB9A, ATP6V0B, SEC22B, ATP6V0D2, TCIRG1, TAP2, HLA-F, ADAM8, SNAP23, PGLYRP1, SYT7, ATG12, NCF1, ITGAV, ATP6V0E1, RAB8A, APLP2,
CTSS, RAB39A, HLA-C, RAB22A, SYT11, TAPBP, CLCN3, RAB23, RAB9B, HFE, HLA-B, PLA2G5, HLA-G, PIKFYVE, ABCA1, SNX3, SLC11A1, FMNL1, NCF4, SRGAP3, MTOR, UNC93B1, VAMP3, HGS, DMBT1,
HVCN1, CLEC4E, RAB11FIP5, CALR, RAB31, ZDHHC5, RAB34, RAB43, ATP6V0A2, SCIMP, PIK3C3, RAB20, RAB7A, TAP1, SYK, NOD2, TLR7, ATG5, MPO, VAMP7, RAB11A, B2M, TLR9, ANXA11, VAMP8,
PLD4
